Organism: Homo sapiens
Source: CellMarker 2.0
Tissue: Breast
Condition: Metaplastic breast carcinoma 

Marker genes (1):
- CD34 (CD34 molecule): experiment (PMID 32265444)

Cell type: Hematopoietic stem cell, Breast, Metaplastic breast carcinoma
Cell Ontology: CL:0000037
Papers: Quantitative proteomic landscape of metaplastic breast carcinoma pathological subtypes and their relationship to triple-negative tumors. Nature communications 2020 (PMID 32265444)
